Curated Gene Ontology annotations of one organism
Evidence codes: IDA direct assay; IMP mutant phenotype; ISS sequence or structural similarity

ciliary plasm (cellular component, GO:0097014)
- L7QI61 (Glutathione S-transferase): located in, ISS (part of olfactory receptor cell)

dendritic knob (cellular component, GO:0098788)
- L7QI61: located in, ISS (part of olfactory receptor cell)

extracellular region (cellular component, GO:0005576)
- stc (Stanniocalcin): located in, IDA PMID:1936538

myofilament (cellular component, GO:0036379)
- Q9I9H9 (EF-hand domain-containing protein): located in, IDA (part of fast muscle tissue; part of slow muscle tissue; part of cardiac ventricle) PMID:22592558

nucleus (cellular component, GO:0005634)
- ERa1 (Estrogen receptor alpha 1): located in, ISS (part of liver)

perinuclear region of cytoplasm (cellular component, GO:0048471)
- L7QI61: located in, ISS (part of olfactory receptor cell)

respiratory chain complex I (cellular component, GO:0045271)
- MT-ND4L (NADH-ubiquinone oxidoreductase chain 4L): part of, ISS

sensory dendrite (cellular component, GO:0071683)
- L7QI61: located in, ISS (part of olfactory receptor cell)

calcium ion homeostasis (biological process, GO:0055074)
- GH (Growth hormone): involved in, ISS
- gh (Somatotropin): involved in, ISS

hyperosmotic salinity response (biological process, GO:0042538)
- GH: involved in, ISS
- gh: involved in, ISS

magnesium ion homeostasis (biological process, GO:0010960)
- GH: involved in, ISS
- gh: involved in, ISS

negative regulation of apoptotic process (biological process, GO:0043066)
- igf1 (Insulin-like growth factor 1): involved in, ISS

negative regulation of calcium ion transport (biological process, GO:0051926)
- stc: involved in, IDA PMID:8700837

negative regulation of release of cytochrome c from mitochondria (biological process, GO:0090201)
- igf1: involved in, ISS

positive regulation of leukocyte chemotaxis (biological process, GO:0002690)
- LOC109909596 (Chemokine interleukin-8-like domain-containing protein): involved in, ISS

positive regulation of phagocytosis (biological process, GO:0050766)
- GH: involved in, ISS
- gh: involved in, ISS

positive regulation of superoxide anion generation (biological process, GO:0032930)
- GH: involved in, ISS
- gh: involved in, ISS

regulation of immunoglobulin production (biological process, GO:0002637)
- GH: involved in, ISS
- gh: involved in, ISS

response to estradiol (biological process, GO:0032355)
- ERa1: involved in, ISS

sodium ion homeostasis (biological process, GO:0055078)
- GH: involved in, ISS
- gh: involved in, ISS

NADH dehydrogenase (ubiquinone) activity (molecular function, GO:0008137)
- MT-ND4L: enables, ISS

estradiol binding (molecular function, GO:1903924)
- ERa1: enables, ISS

follicle-stimulating hormone activity (molecular function, GO:0016913)
- Q800P4 (Glycoprotein hormone subunit beta domain-containing protein): enables, IMP PMID:19442667

hormone activity (molecular function, GO:0005179)
- Q800P3 (Glycoprotein hormone subunit beta domain-containing protein): enables, IMP PMID:19442667

nuclear estrogen receptor activity (molecular function, GO:0030284)
- ERa1: enables, ISS

Organism: Oncorhynchus kisutch
